Organism: Homo sapiens
Source: Rat Genome Database disease ontology annotations
Evidence codes: IAGP association of genotype and phenotype

Genes annotated directly (1):
- ATP7A (ATPase copper transporting alpha): IAGP from ClinVar PMID:28492532

Disease: autosomal dominant distal hereditary motor neuronopathy 1
An autosomal dominant distal hereditary motor neuronopathy that is characterized by progressive distal motor weakness and muscular atrophy of the peripheral nervous system without sensory impairment, that is caused by anterior horn cell degeneration and that has material basis in heterozygous 1.35-Mb DNA insertion on chromosome 7q34-q36.2. This structural variant (SV) results in the production of a novel gene-intergenic fusion transcript, UBE3C-IF.
Identifier: DOID:0111200
Synonyms: autosomal dominant distal juvenile spinal muscular atrophy type 1; dHMN1; distal hereditary motor neuronopathy type 1; distal hereditary motor neuropathy, type 1; distal hereditary motor neuropathy, type I; distal spinal muscular atrophy, juvenile, autosomal dominant, I
Parent terms: is a autosomal dominant distal hereditary motor neuronopathy; is a Charcot-Marie-Tooth disease
